Organism: Homo sapiens
Source: Harmonizome dataset GWASdb SNP-Phenotype Associations
Set type: phenotype
Association: gene-phenotype associations by manual GWAS curation
Measurement: genetic association by data aggregation from genome-wide association and other genetic association studies

Genes (28):
- MTMR10 (myotubularin related protein 10)
- TENM4 (teneurin transmembrane protein 4)
- MOXD1 (monooxygenase DBH like 1)
- DNAH8 (dynein axonemal heavy chain 8)
- CREB5 (cAMP responsive element binding protein 5)
- ALCAM (activated leukocyte cell adhesion molecule)
- FKBP5 (FKBP prolyl isomerase 5)
- FAN1 (FANCD2 and FANCI associated nuclease 1)
- STON2 (stonin 2)
- CSE1L (chromosome segregation 1 like)
- SLC35F2 (solute carrier family 35 member F2)
- LSM14A (LSM14A mRNA processing body assembly factor)
- PRKCA (protein kinase C alpha)
- TMEM209 (transmembrane protein 209)
- ARFGEF2 (ARF guanine nucleotide exchange factor 2)
- ZNF343 (zinc finger protein 343)
- LARGE1 (LARGE xylosyl- and glucuronyltransferase 1)
- TSHZ1 (teashirt zinc finger homeobox 1)
- ARHGAP24 (Rho GTPase activating protein 24)
- LTBP1 (latent transforming growth factor beta binding protein 1)
- ENPP6 (ectonucleotide pyrophosphatase/phosphodiesterase 6)
- PHF21B (PHD finger protein 21B)
- TLK1 (tousled like kinase 1)
- KCNMA1 (potassium calcium-activated channel subfamily M alpha 1)
- ANTXR1 (ANTXR cell adhesion molecule 1)
- TRAPPC9 (trafficking protein particle complex subunit 9)
- STXBP4 (syntaxin binding protein 4)
- DYNC2LI1 (dynein cytoplasmic 2 light intermediate chain 1)

Gene list: abnormality of circulating glucocorticoid level
An abnormality of the concentration of a glucocorticoid in the blood. (Human Phenotype Ontology, HP_0012111)
Link: http://jjwanglab.org/gwasdb/gwasdb2/gwasdb2/go_trait/HP:0012111
